Set: NURS complex
Species: Homo sapiens
Database: Enrichr library Jensen COMPARTMENTS
Set type: proteins located in a subcellular compartment
Resource: http://compartments.jensenlab.org/

Genes (21):
WDFY2, NR4A2, BSN, ERICD, ARG1, FGFR1, SMPD1, H3-3A, FGF13, SRRT, NHS, NR4A1, ITGA2, COLQ, H3-3B, ACE, REV1, NOTCH2NLA, MHRT, KCNT1, BRCA2
